Transcription factor: ZNF814 (zinc finger protein 814)
Species: Homo sapiens
Database: ChEA3 tissue library, all tissues
Content: genes co-expressed with the factor in samples of this tissue

Co-expressed genes (300):
MAP3K12, MPV17L, ZNF891, ACP4, TMEM120B, SFXN2, MSLNL, ST3GAL2, WFIKKN1, SLC35E3, DNASE1L2, P2RX5-TAX1BP3, GGCX, C15orf40, TRIM73, RNF225, FAM221A, AGO3, ZNF793, TRIM41, OR6L2P, CA5A, CIMAP1A, MRNIP, CCDC122,
ZNF446, P2RY11, RP11-307A17.2, LENEP, TIGD5, BEST1, ACOT11, PEX39, RPS6KA5, WTIP, FZR1, ZBTB8B, SPRYD4, RPAP2, CLN5, USHBP1, C5AR2, ZNF713, ZNF26, ZNF587, ZNF556, ASB3, TSLIG3C, AC156455.2, ADAMTSL3,
PEX26, ZNF445, GPR179, CSPG4P12, SCAND2P, AC004980.7, POLR2J3, MCF2L2, ZNF850, SMAD2, HYPK, MCCD1, ZNF79, FOXD4L4, HINFP, ZNF347, CYSLTR1, HELB, FAM241A, CTB-60B18.10, ZBTB25, ZNF431, TCF23, ZNF8, ZNF121,
PCDHA4, ATXN3, KIAA1328, SLFNL1, SLC27A5, AP4S1, C4orf36, GSTT1, RASEF, OLA1P3, FRK, COX20, C2orf81, PANO1, RP11-10O17.1, TMEM212, SLC25A16, RTEL1-TNFRSF6B, RAD51D, CHST12, MIPOL1, ZNF506, CYB5R5, SPIRE2, HCAR1,
FAM228B, IGHVII-30-43, RILPL1, CBFA2T2, INTU, COX18, LRRC57, DNMT3A, MDM4, CFAP69, KIR3DX1, SLC27A1, CTD-2521M24.13, SAG, ZNF276, FSCN2, TCAF2, BRICD5, PKD1L2, MRPL42, HERC2P5, TOR1AIP2, NUGGC, EXOSC6, HERC2P8,
METTL21A, MORN3, PDE6A, NQO2, TAS1R3, E4F1, B3GALT4, RECQL4, HNRNPA1P54, KLB, ZBTB8A, RP11-286N22.8, NANOG, WDPCP, ZNF785, KRT8P29, OPRD1, GSTO2, BCAS4, TMEM184A, IZUMO2, ORC4, EIF4E, CCDC125, CCDC24,
SHISA9, C2orf92, SPSB2, ZNF519, DMPK, RP5-1000K24.2, OPA3, GABPB2, ENOSF1, INO80C, GEMIN6, RPP14, ATP9B, MTRFR, CCDC57, CARD14, GLB1L3, NTN3, SCLY, CFAP92, PSMG4, DRC8, MPLKIP, RABL6, KPNA5,
ZNF714, NOPCHAP1, NEDD4, TMEM45A, MMS22L, TIGD1, ZNF324, HEMK1, EME2, LRRC24, DLEU1, CATSPERG, RCE1, ZKSCAN3, AJM1, LINC02210, ZNF7, SACK1F, ZNF544, ZNF791, LRMDA, SLC60A2, SPATA6L, TSPAN31, RNFT2,
AP006285.1, AP006285.2, ZNF674, TMEM192, ODF2L, USP8, FTO, TMEM213, TRIM72, LRIG2, ZC3H11D, CTC-281F24.3, C17orf75, LRCH3, RXFP4, POLR1G, OR7D2, CATSPER2, CEACAM22P, ZNF100, CDKL5, KCNE4, SBF2, ASTN2, TRIM52,
HTN1, DNAAF8, RBM28, NOL9, PAAF1, CCDC30, ZNF382, BLOC1S6, CMC2, PCSK7, PCDHGA8, STRC, MORC4, TAF8, ASPA, MSH4, YWHAQP5, AL023806.1, ZNF383, ACBD7, SUZ12P1, PDE12, PCDH11X, ZNF37BP, ZNF774,
KCNMB1, XRCC2, ASB18, RAB26, ALG11, GPALPP1, ZNF101, CFAP97D1, ERVW-1, ZNF264, ARHGAP28, GTF2IRD2, FBXO22, ATP6V0A2, CATSPERB, ZNF483, XPNPEP3, ZNF527, TCEANC2, TMEM266, MBD5, CRYBB2P1, LINC02898, ZNF286A, ZNF99,
DRC9, NR6A1, FSIP2, CRX, MANSC1, RP11-124L9.2, GK5, METTL2B, XKR9, WDR97, ZNF675, FOXL2NB, RP11-455G16.1, PDE4C, FBXO48, SFT2D2, GOSR1, CCDC150, RP11-551L14.7, TOGARAM2, SULT1B1, ZNF124, MTFMT, AFG2A, CTD-2311M21.2
